Phenotype: small molecule transport: decreased (rubidium(1+))
Species: Candida albicans SC5314
Database: Candida Genome Database phenotype annotations
Parent terms: is a small molecule transport: decreased

Genes whose perturbation gives this phenotype (1):
- TRK1 (Trk1p): null, heterozygous diploid, classical genetics, decreased influx of rubidium PMID:15485849; null, heterozygous diploid, classical genetics, decreased influx of rubidium as an assay for K+ influx PMID:19175416
